Set: Ion homeostasis
Species: Homo sapiens
Database: Harmonizome dataset Reactome Pathways 2024
Description: Any process involved in the maintenance of an internal steady state of ions within an organism or cell. (Gene Ontology, GO_0050801)
Link: https://reactome.org/PathwayBrowser/#/R-HSA-5578775
Set type: pathway
Association: protein-pathway associations from curated pathways
Measurement: association by literature curation

Genes (54):
PLN, ABCC9, ATP1A1, FXYD7, ITPR1, CAMK2A, DMPK, SLN, RYR1, FXYD2, ATP2A1, KCNJ11, CALM1, ATP1A4, CASQ2, ATP1A2, TNNI3, ATP2B2, SLC8A3, FKBP1B, CAMK2B, ITPR3, ATP1B3, CAMK2G, TRDN,
SLC8A1, ORAI2, RYR2, ATP2B1, CASQ1, ATP2A2, CLIC2, SRI, ATP1A3, FXYD3, ASPH, NOS1, FXYD6, ATP1B1, ORAI1, ATP2B3, FXYD1, ITPR2, CAMK2D, STIM1, ATP1B2, SLC8A2, ATP2A3, FXYD4, PRKACA,
AHCYL1, ATP2B4, RYR3, TRPC1
